Organism: Drosophila melanogaster
Source: TFLink, small- and large-scale evidence

Targets (12):
PNPase Gprk2 btl CG2993 CG13018 Ugalt CG13016 eIF2Bbeta CIA30 sgll Toll-7 cad

Transcription factor: trh (trachealess)
